Organism: Homo sapiens
Source: ChEA3 tissue library, skin
Content: genes co-expressed with the factor in samples of this tissue

Co-expressed genes (300):
MAPK8IP3, GIGYF1, SNRNP70, ENGASE, CLASRP, FAM193B, ANAPC2, MAN2C1, KMT2B, ACAP3, ZNF316, LENG8, EML3, USP20, NISCH, NEURL4, NUMA1, SH3GLB2, TNK2, ZMIZ2, TMEM259, LDB1, ARHGAP33, PPP1R12C, AKT2,
CIC, PPP6R2, KIFC2, ABHD17A, ZNF512B, TEPSIN, ACIN1, RALGDS, CENPT, GAK, TYK2, DNM2, TAF1C, KAT2A, ZSWIM8, MIB2, TUBGCP6, CPSF1, SIN3B, PLCG1, TBC1D9B, LTBP4, ABCA2, NPIPA1, ULK3,
USP19, ACADVL, PFKL, HDAC10, GRK2, MLLT6, D2HGDH, PKD1, PLXNB1, RHOT2, NPEPL1, KIFC3, MAP3K6, TELO2, INTS1, TMEM94, CROCC, PHRF1, USF2, MYO18A, PKD1P6, ANO8, RTEL1-TNFRSF6B, SRRM2, SUN2,
CAPN15, SBF1, SYMPK, UBTF, EXOC3, SEPTIN5, CCAR2, PILRB, CEP131, SBNO2, TSNARE1, RTEL1, RP11-5A19.5, PI4KA, MTA1, GRAMD4, RAI1, PKD1P1, SRRT, PPFIA3, INPPL1, ARHGEF1, TAOK2, SCRIB, REXO1,
HGS, PCNX3, STARD3, SPSB3, KDM5C, CCNL2, ZNF276, RP11-1212A22.1, PNPLA7, PLXNB3, WASH6P, SGSM3, ARHGEF10L, LRRC45, RP11-958N24.1, FAM229A, FOXO4, TOM1L2, SCAP, MIGA2, ABR, FBF1, VPS51, CBX7, FZR1,
TNPO2, MAU2, PPP1R16A, WASH2P, CRIP2, PTPRS, DGCR2, NOP53, AC255361.1, CHD3, ASAP3, SPTAN1, ULK1, BRF1, ARFGAP1, MYO9B, ATP13A1, CLUH, STAT6, DCAF15, TAF6L, INTS11, SH2B1, OGFR, HDAC5,
MINK1, EPHB6, LZTR1, MAN2B1, ARAP1, LZTS2, MYO15B, RGL2, ADCY6, MADD, GLI4, BAG6, AKAP8L, RABL6, ANO9, POLE, KATNIP, WDTC1, MAN2A2, RAB11FIP3, CSNK1G2, NPIPB3, AP5Z1, LLGL1, CEP170B,
EDC4, ZFTRAF1, BTBD2, RP11-22B23.1, PPP1R9B, BAHCC1, HIP1R, SF1, SRSF5, WASH7P, INF2, TBC1D3B, ASXL1, INO80E, DOT1L, FAAP100, BRD1, SMG5, PLXNB2, STK11, PTOV1, RGS12, TRABD, STRN4, GTF3C1,
CTDSP1, SLC26A1, ATG16L2, DCAF8, HSF4, NDOR1, PLA2G6, APBB3, OBSL1, KLC1, MATCAP1, CPT1B, SNRNP200, LIME1, CDC42BPB, DVL3, KMT2D, SUGP2, RECQL5, MICALL2, SUPT6H, NPHP4, PIEZO1, IL17RC, EHBP1L1,
E4F1, CPSF7, WASH3P, RNF31, HTT, SUN1, C1orf159, DBNL, ZZEF1, LMNTD2, CALCOCO1, MED15, PBXIP1, SKIC2, DUS1L, CC2D1A, CRTC1, NOXA1, RPTOR, CDC42BPG, LTBP3, EXOC7, KCTD15, UNK, SNX1,
ABTB1, DHX38, BLTP2, TP53I13, SLC38A10, NKD2, PLEKHM2, MED24, MXD4, LTB4R2, GGA1, MPRIP, DDX11, UPF1, PLEKHN1, CXXC1, HDAC6, SFSWAP, AKT1, MST1P2, XAB2, PPP6R1, DGCR8, CYTH2, RP11-206L10.2,
CTDP1, KLHL17, IKBKB, KLHL25, NCOR2, MBD3, FBRS, ZFYVE27, SEMA4C, WDR90, WDR81, ZNF865, ATN1, PIGQ, PIP4K2B, MICAL3, KDM4B, CARMIL3, ATXN7L3, ZNF646, TRMT2A, CMTR1, PLEKHG5, PTPN23, H6PD

Transcription factor: SGSM2 (small G protein signaling modulator 2)
